# histone isonicotinyllysine deisonicotinylase activity

Organism: Sus scrofa
Source: Gene Ontology annotations
Aspect: molecular function
Evidence codes: IEA electronic annotation

Catalysis of the reaction: N(6)-isonicotinyl-L-lysyl-[protein] + H2O = isonicotinate + L-lysyl-[protein].

Genes annotated directly (1):
- HDAC3 (histone deacetylase 3): enables, IEA

Identifier: GO:0140229
Parent terms: is a histone modifying activity
